Organism: Homo sapiens
Source: DisGeNET, all sources
Class: Finding

Score 0.1 to 0.3 (23):
NR0B1, CDKN1C, CYP11A1, GLI3, LMNA, PEX1, POLE, POMC, ROBO1, SIX3, TNXB, HESX1, TBX19, WASHC5, ZMPSTE24, CILK1, GPR161, CCDC22, CDON, MKS1, WDR11, LHX4, PROKR2

Disease: Adrenal hypoplasia
UMLS: C1846223
